TRMT10B (Homo sapiens): relations recorded in curated interaction databases

TRMT10B interacts with DAP3 (IntAct/BioGRID) [PMID 26186194, 28514442, 33961781]; INSIG2 (BioGRID) [PMID 32322062]; KBTBD6 (BioGRID) [PMID 26186194]; MEIS1 (IntAct/BioGRID) [PMID 21988832]; MRPS10 (IntAct/BioGRID) [PMID 26186194, 28514442, 33961781]; MRPS11 (IntAct/BioGRID) [PMID 26186194, 28514442, 33961781]; MRPS14 (IntAct/BioGRID) [PMID 26186194, 28514442, 33961781]; MRPS15 (IntAct/BioGRID) [PMID 26186194, 28514442, 33961781]; MRPS16 (IntAct/BioGRID) [PMID 26186194, 28514442, 33961781]; MRPS18B (IntAct/BioGRID) [PMID 26186194, 28514442, 33961781]; MRPS18C (IntAct/BioGRID) [PMID 26186194, 28514442, 33961781]; MRPS2 (IntAct/BioGRID) [PMID 26186194, 28514442, 33961781]; MRPS21 (IntAct/BioGRID) [PMID 26186194, 28514442, 33961781]; MRPS22 (BioGRID) [PMID 26186194]; MRPS23 (IntAct/BioGRID) [PMID 26186194, 28514442, 33961781]; MRPS24 (IntAct/BioGRID) [PMID 26186194, 28514442, 33961781]; MRPS25 (IntAct/BioGRID) [PMID 26186194, 28514442, 33961781]; MRPS26 (IntAct/BioGRID) [PMID 26186194, 28514442, 33961781]; MRPS27 (IntAct/BioGRID) [PMID 26186194, 28514442, 33961781]; MRPS28 (IntAct/BioGRID) [PMID 26186194, 28514442, 33961781]; MRPS31 (IntAct/BioGRID) [PMID 26186194, 28514442, 33961781]; MRPS33 (IntAct/BioGRID) [PMID 26186194, 28514442, 33961781]; MRPS34 (IntAct/BioGRID) [PMID 26186194, 28514442, 33961781]; MRPS35 (IntAct/BioGRID) [PMID 26186194, 28514442, 33961781]; MRPS5 (IntAct/BioGRID) [PMID 26186194, 28514442, 33961781].
TRMT10B interacts with MRPS7 (IntAct/BioGRID) [PMID 26186194, 28514442, 33961781]; MRPS9 (IntAct/BioGRID) [PMID 26186194, 28514442, 33961781]; NOA1 (IntAct/BioGRID) [PMID 26186194, 28514442, 33961781]; NPM1 (IntAct/BioGRID) [PMID 30021884]; OTX2 (IntAct/BioGRID) [PMID 32296183]; PDCD11 (BioGRID) [PMID 33961781]; PTCD3 (IntAct/BioGRID) [PMID 26186194, 28514442, 33961781]; PTX3 (IntAct/BioGRID) [PMID 26186194, 28514442]; RARA (BioGRID) [PMID 30021884]; RPL26L1 (IntAct/BioGRID) [PMID 26186194, 28514442, 33961781]; RPS27A (BioGRID) [PMID 33961781]; TIGD5 (BioGRID) [PMID 26186194]; TRIM55 (IntAct/BioGRID) [PMID 31391242]; TRIM63 (IntAct/BioGRID) [PMID 31391242]; TUBA8 (IntAct/BioGRID) [PMID 26186194, 28514442, 33961781]; WDTC1 (BioGRID) [PMID 33961781].
TRMT10B is in a complex with AGK (IntAct) [PMID 14681455, 32901109]; TIMM10 (IntAct) [PMID 14681455, 32901109]; TIMM22 (IntAct) [PMID 14681455, 32901109]; TIMM29 (IntAct) [PMID 14681455, 32901109]; TIMM9 (IntAct) [PMID 14681455, 32901109].